Organism: Homo sapiens
Source: DisGeNET, all sources
Class: Disease or Syndrome

Score below 0.1, mostly text-mined (16):
CTLA4 GATA3 GZMB IFNG IL4 IL5 IL10 IL13 IL17A RORC TGFB1 IKZF2 IL22 FOXP3 IL33 IL17F

Disease: Lobomycosis
UMLS: C0152066
